Disease: Fukuyama congenital muscular dystrophy
Species: Caenorhabditis elegans
Database: Alliance of Genome Resources disease annotations
Description: A congenital muscular dystrophy-dystroglycanopathy type A that is characterized by muscle weakness, failure to thrive, severe intellectual and developmental disability, impaired vision and cardiac abnormalities and has material basis in mutation in the FKTN gene that produces the fukutin protein.
Identifier: DOID:0050559
Synonyms: FCMD; Fukuyama CMD; Fukuyama muscular dystrophy; Fukuyama Syndrome; Fukuyama type cerebromuscular dystrophy; Fukuyama type congenital muscular dystrophy
Parent terms: is a congenital muscular dystrophy-dystroglycanopathy type A
Evidence codes: IEA electronic annotation

Associated genes (7):
- dgn-1 (Dystroglycan 1): marker via orthology, IEA based on DAG1 (Hsa)
- dgn-2 (Peptidase S72 domain-containing protein): marker via orthology, IEA based on DAG1 (Hsa)
- T07A5.1 (uncharacterized protein): marker via orthology, IEA based on FKTN (Hsa) | implicated via orthology, IEA based on FKTN (Hsa), Fktn (Mmu)
- T07D3.4 (Nucleotidyltransferase family protein;W02B3.4-like N-terminal domain-containing protein): marker via orthology, IEA based on FKTN (Hsa) | implicated via orthology, IEA based on FKTN (Hsa), Fktn (Mmu)
- W02B3.4 (uncharacterized protein): implicated via orthology, IEA based on FKTN (Hsa), Fktn (Mmu) | marker via orthology, IEA based on FKTN (Hsa)
- W02B3.7 (uncharacterized protein): marker via orthology, IEA based on FKTN (Hsa) | implicated via orthology, IEA based on FKTN (Hsa), Fktn (Mmu)
- Y22D7AL.11 (W02B3.4-like N-terminal domain-containing protein): marker via orthology, IEA based on FKTN (Hsa) | implicated via orthology, IEA based on FKTN (Hsa), Fktn (Mmu)
